germ cell nucleus (GO:0043073)
Drosophila melanogaster, FlyEnrichr library GO Cellular Component 2018

Set type: genes annotated to a Gene Ontology cellular component

Genes (14):
can, Hira, mia, mio, nht, ord, Phf7, Prosalpha3T, Prosalpha6T, Rpt3, sa, Taf12L, Trf2, wuho
